# phospholipase C activator activity

Organism: Homo sapiens
Source: Gene Ontology annotations
Aspect: molecular function
Evidence codes: IDA direct assay; IEA electronic annotation; IMP mutant phenotype

Binds to and increases the activity of the enzyme phospholipase C.

Genes annotated directly (3):
- PDGFRB (platelet derived growth factor receptor beta): enables, IMP PMID:1653029; IEA
- PDGFRA (platelet derived growth factor receptor alpha): enables, IMP PMID:1646396; IEA
- HRAS (HRas proto-oncogene, GTPase): enables, IDA PMID:11022048

Identifier: GO:0160185
Parent terms: is a phospholipase activator activity
